Organism: Xenopus tropicalis
Source: Gene Ontology annotations
Aspect: molecular function
Evidence codes: IEA electronic annotation; ISS sequence or structural similarity

Genes annotated directly (3):
- srd5a3 (steroid 5 alpha-reductase 3): enables, IEA; ISS
- srd5a2 (steroid 5 alpha-reductase 2): enables, IEA
- srd5a1 (steroid-5-alpha-reductase, alpha polypeptide 1 (3-oxo-5 alpha-steroid delta 4-dehydrogenase alpha 1)): enables, IEA

GO term: 3-oxo-5-alpha-steroid 4-dehydrogenase (NADP+) activity
Catalysis of the reaction: 3-oxo-5alpha-steroid + NADP+ = a 3-oxo-delta(4)-steroid + H+ + NADPH.
Identifier: GO:0047751
Parent terms: is a 3-oxo-5-alpha-steroid 4-dehydrogenase activity; is a enone reductase activity
